Organism: Mus musculus
Source: miEAA, Published specific tissue precursor

microRNAs (10):
mmu-mir-101b, mmu-mir-122, mmu-mir-1948, mmu-mir-3105, mmu-mir-5124b, mmu-mir-6972, mmu-mir-6978, mmu-mir-7116, mmu-mir-7669, mmu-mir-8110

microRNA set: Liver
